Gene list: lymphoma
Species: Homo sapiens
Database: Harmonizome dataset Phosphosite Textmining Biological Term Annotations
Description: A malignant (clonal) proliferation of B- lymphocytes or T- lymphocytes which involves the lymph nodes, bone marrow and/or extranodal sites. This category includes Non-Hodgkin lymphomas and Hodgkin lymphomas.. A cancer that affects lymphocytes that reside in the lymphatic system and in blood-forming organs.|A general term for various neoplastic diseases of the lymphoid tissue.|Any of a group of malignant tumors of lymphoid tissue that differ from HODGKIN DISEASE, being more heterogeneous with respect to malignant cell lineage, clinical course, prognosis, and therapy. The only common feature among these tumors is the absence of giant REED-STERNBERG CELLS, a characteristic of Hodgkin's disease. (Experimental Factor Ontology, EFO_0000574)
Set type: biological term
Association: protein-biological term associations by occurrence of biological term in abstracts of publications describing phosphosite on protein
Measurement: association by text-mining

Genes (94):
ABL1, AICDA, AKT1, AKT1S1, ALK, ATIC, ATM, BAD, BCL10, BCL2, BCL2L11, BCL6, BCR, BMF, BRCA1, CARD11, CBL, CBLB, CCND1, CCND3, CCR7, CD74, CDKN1A, CHEK2, CREB1,
CSNK2B, DOK2, EGFR, EIF4E, EIF4EBP1, EIF6, ESR1, FOXO1, FOXO3, GCSAM, GRB2, GSK3B, H2AX, H3C1, HABP4, HSPA5, IKZF1, IL7R, IL9R, INPPL1, IRF4, JAK2, JUN, JUNB, KDR,
LCK, LPXN, LRRK2, LYN, MAPK1, MAPK14, MAPK3, MAPKAPK2, MCTS1, MKNK1, MTOR, MYC, NBN, NPM1, PAG1, PAK1, PAK2, PDPK1, PKM, PLCG1, POLR2A, PRKACA, PTEN, PTPN11, PTPN6,
RB1, REL, RPS6, RUNX3, SFPQ, SRC, STAT3, STAT5A, STAT5B, STAT6, STK4, TIAM1, TP53, TRAF2, TRIM28, VASP, VAV3, WDR77, ZC3HC1
